# ketoprofen

Organism: Homo sapiens
Source: DSigDB
Evidence: approved drug, ChEMBL activity

Targets (1):
- PMP22 (peripheral myelin protein 22): Potency 23934.1 nM
